Organism: Rattus norvegicus
Source: Gene Ontology annotations
Aspect: biological process
Evidence codes: IEA electronic annotation; IEP expression pattern; IMP mutant phenotype; ISO sequence orthology; ISS sequence or structural similarity

Genes annotated directly (21):
- Ace (angiotensin I converting enzyme): involved in, IMP PMID:22587910
- Bloc1s6 (biogenesis of lysosomal organelles complex 1 subunit 6): involved in, IEA
- Bmpr2 (bone morphogenetic protein receptor type 2): involved in, ISO
- Cldn18 (claudin 18): involved in, IEA; ISO
- Dbn1 (drebrin 1): involved in, IEP PMID:15928322
- Errfi1 (ERBB receptor feedback inhibitor 1): involved in, ISS; IEA; ISO
- Fbn1 (fibrillin 1): acts upstream of or within, ISO | involved in, IEA; ISO
- Fzd1 (frizzled class receptor 1): involved in, IEP PMID:17911382
- Gh1 (growth hormone 1): involved in, IMP PMID:18985281
- Igfbp5 (insulin-like growth factor binding protein 5): involved in, IEA; ISO
- Ltbp3 (latent transforming growth factor beta binding protein 3): involved in, IEA
- Mecp2 (methyl CpG binding protein 2): involved in, IEP PMID:21425435
- Pdgfa (platelet derived growth factor subunit A): acts upstream of or within, ISO | involved in, ISS; ISO
- Pkdcc (protein kinase domain containing, cytoplasmic): involved in, IEA; ISO
- Sftpd (surfactant protein D): involved in, ISS; ISO
- Slfn4 (schlafen family member 4): involved in, IEP PMID:17911382
- Stra6 (signaling receptor and transporter of retinol STRA6): involved in, ISO
- Tcf21 (transcription factor 21): acts upstream of or within, ISO | involved in, ISS
- Tgfb3 (transforming growth factor, beta 3): involved in, ISO
- Vegfa (vascular endothelial growth factor A): involved in, IMP PMID:16230500
- Wnt5a (Wnt family member 5A): involved in, IEP PMID:17911382

Genes annotated directly: acts upstream of or within, ISO (44):
Abca12 Ada Atp7a Atxn1 Atxn1l Bmp4 Cic Col6a1 Edn2 Fgf10 Fgfr2 Flt4 Fosl2 Foxf1 Foxp2 Hopx Hoxa5 Hs6st1 Igf1 Itgb6 Kdr Lif Man1a2 Man2a1 Mapk8ip3
Mmp12 Myocd Nkiras1 Nkiras2 Pdpn Pgr Phf14 Psen2 Pthlh Rc3h2 Selenon Slc7a11 Smpd3 Sox2 Stk40 Tgfb1 Tmem38b Tmtc3 Tns3

Further genes annotated to more specific terms (9):
- Asxl1 (ASXL transcriptional regulator 1)
- Creb1 (cAMP responsive element binding protein 1)
- Fgfr3 (fibroblast growth factor receptor 3)
- Fgfr4 (fibroblast growth factor receptor 4)
- Foxa1 (forkhead box A1)
- Gata6 (GATA binding protein 6)
- Nkx2-1 (NK2 homeobox 1)
- Ptges3 (prostaglandin E synthase 3)
- Tnrc6c (trinucleotide repeat containing adaptor 6C)

GO term: lung alveolus development
The process whose specific outcome is the progression of the alveolus over time, from its formation to the mature structure. The alveolus is a sac for holding air in the lungs; formed by the terminal dilation of air passageways.
Identifier: GO:0048286
Synonyms: alveolarization; alveologenesis
Parent terms: is a animal gross anatomical part developmental process; part of lung development
Child terms with annotated genes: lung saccule development (13)
